Organism: Mus musculus
Source: SMPDB, Enrichment Map gene sets
Note: members projected from human orthologs

Genes (2):
- Ace (angiotensin I converting enzyme)
- Agt (angiotensinogen)

Pathway: Ramipril Action Pathway
Identifier: SMP0000154
